extrinsic component of synaptic vesicle membrane
Drosophila melanogaster, Gene Ontology annotations

The component of the synaptic vesicle membrane consisting of gene products and protein complexes that are loosely bound to one of its surfaces, but not integrated into the hydrophobic region.

Identifier: GO:0098850
Parent terms: is a extrinsic component of organelle membrane; part of synaptic vesicle membrane
Aspect: cellular component
Evidence codes: IMP mutant phenotype

Genes annotated directly (1):
- Hdc (Histidine decarboxylase): is active in, IMP (has target end location FBbt:00006009) PMID:39242788
